Organism: Homo sapiens
Source: Enrichr library DGIdb Drug Targets 2024
Set type: protein targets of a drug or compound
Resource: https://dgidb.org/

Genes (17):
- ABCB1 (ATP binding cassette subfamily B member 1)
- ABCC1 (ATP binding cassette subfamily C member 1 (ABCC1 blood group))
- ABCC2 (ATP binding cassette subfamily C member 2)
- ABCC3 (ATP binding cassette subfamily C member 3)
- ABCC4 (ATP binding cassette subfamily C member 4 (PEL blood group))
- ABCG2 (ATP binding cassette subfamily G member 2 (JR blood group))
- AR (androgen receptor)
- CYP2B6 (cytochrome P450 family 2 subfamily B member 6)
- CYP2C19 (cytochrome P450 family 2 subfamily C member 19)
- CYP3A4 (cytochrome P450 family 3 subfamily A member 4)
- ERVW-4 (endogenous retrovirus group W member 4)
- HLA-DRB1 (major histocompatibility complex, class II, DR beta 1)
- HTR2A (5-hydroxytryptamine receptor 2A)
- IL10 (interleukin 10)
- NAT2 (N-acetyltransferase 2)
- NFE2L2 (NFE2 like bZIP transcription factor 2)
- UGT1A1 (UDP glucuronosyltransferase family 1 member A1)

Gene list: EFAVIRENZ
